Organism: Caenorhabditis elegans
Source: WormBase anatomy annotations

Genes expressed here (2):
- egl-18 (Putative transcription factor egl-18): WBPaper00004833
- elt-6 (Transcription factor elt-6): WBPaper00004833

Structure: MSpaaaaap
embryonic cell
Identifier: WBbt:0006122
Parent terms: is a apoptotic cell; is a embryonic cell
